Organism: Mus musculus
Source: MSigDB 2026.2.Mm, Mammalian Phenotype Ontology

Members (18):
Adora3, Rock1, Col1a1, Vav2, Lepr, Prss56, Trpv4, Rock2, Tdrd7, Sh3pxd2b, Best2, Gucy1a1, Tyr, Lmx1b, Bmp4, Myoc, Pitx2, Prxl2b

Gene set: MP_ABNORMAL_INTRAOCULAR_PRESSURE
anomaly in the amount of force per unit area exerted by the intraocular fluid within the eye
Exact source: MP:0005257
